Gene set: peptide biosynthetic process (GO:0043043)
Species: Saccharomyces cerevisiae
Database: YeastEnrichr library GO Biological Process 2018
Set type: genes annotated to a Gene Ontology biological process

Genes (39):
CIC1, DOM34, HBS1, MRP10, MRPL11, MRPL27, MRPL40, MRPS12, MRPS18, NHP2, PLM2, PRC1, RLP24, RPL1A, RPL1B, RPL24A, RPL24B, RPL8A, RPL8B, RPS0A, RPS0B, RPS14A, RPS14B, RPS23A, RPS23B,
RPS4A, RPS4B, RPS5, RQC2, RRF1, RSM7, SKI7, SNU13, SUP35, TEF2, TOS4, UTP30, YCL001W-A, YCL001W-B
